Set: MARVEL
Species: Homo sapiens
Database: Enrichr library Pfam Domains 2019
Set type: genes whose proteins contain a domain or belong to a family
Resource: https://pfam.xfam.org/

Genes (25):
- CMTM2 (CKLF like MARVEL transmembrane domain containing 2)
- CMTM3 (CKLF like MARVEL transmembrane domain containing 3)
- CMTM4 (CKLF like MARVEL transmembrane domain containing 4)
- CMTM5 (CKLF like MARVEL transmembrane domain containing 5)
- CMTM6 (CKLF like MARVEL transmembrane domain containing 6)
- CMTM7 (CKLF like MARVEL transmembrane domain containing 7)
- CMTM8 (CKLF like MARVEL transmembrane domain containing 8)
- MAL (mal, T cell differentiation protein (MAL blood group))
- MAL2 (mal, T cell differentiation protein 2)
- MALL (mal, T cell differentiation protein like)
- MARVELD1 (MARVEL domain containing 1)
- MARVELD2 (MARVEL domain containing 2)
- MYADM (myeloid associated differentiation marker)
- MYADML2 (myeloid associated differentiation marker like 2)
- OCLN (occludin)
- PLLP (plasmolipin)
- PLP2 (proteolipid protein 2)
- SYNGR1 (synaptogyrin 1)
- SYNGR2 (synaptogyrin 2)
- SYNGR3 (synaptogyrin 3)
- SYNGR4 (synaptogyrin 4)
- SYNPR (synaptoporin)
- SYP (synaptophysin)
- SYPL1 (synaptophysin like 1)
- SYPL2 (synaptophysin like 2)
